ZNF292 (zinc finger protein 292)
Homo sapiens, GTRD 20.06

Method: at least one ChIP-seq meta-cluster of the factor in the promoter, -1000 to +100 bp from the transcription start site

Bound genes (30):
- DAGLB (diacylglycerol lipase beta)
- SLC15A1 (solute carrier family 15 member 1)
- RPL36 (ribosomal protein L36)
- AC103925.1
- AGMAT (agmatinase (putative))
- COQ10A (coenzyme Q10A)
- MED21 (mediator complex subunit 21)
- AL022334.2
- QSER1 (glutamine and serine rich 1)
- MTO1 (mitochondrial tRNA translation optimization 1)
- DVL2 (dishevelled segment polarity protein 2)
- MB (myoglobin)
- ADA (adenosine deaminase)
- HAPLN2 (hyaluronan and proteoglycan link protein 2)
- NOL6 (nucleolar protein 6)
- TTC1 (tetratricopeptide repeat domain 1)
- CROCCP3 (CROCC pseudogene 3)
- C6orf141 (chromosome 6 open reading frame 141)
- ENSG00000279583
- RRN3P1 (RRN3 pseudogene 1)
- RPS20P17 (ribosomal protein S20 pseudogene 17)
- ENSG00000254929
- TNFRSF12A (TNF receptor superfamily member 12A)
- MTFMT (mitochondrial methionyl-tRNA formyltransferase)
- LAMP1 (lysosome associated membrane protein 1)
- Z98941.1
- FES (FES proto-oncogene, tyrosine kinase)
- RND1 (Rho family GTPase 1)
- TRIM15 (tripartite motif containing 15)
- ENSG00000267321
